# hormone binding (GO:0042562)

Organism: Homo sapiens
Source: miEAA, GO Annotations indirect mature

microRNAs (222):
hsa-miR-106b-5p, hsa-miR-10a-5p, hsa-miR-1224-3p, hsa-miR-1228-3p, hsa-miR-1228-5p, hsa-miR-1229-5p, hsa-miR-124-3p, hsa-miR-1244, hsa-miR-1247-3p, hsa-miR-1252-3p, hsa-miR-1252-5p, hsa-miR-1260a, hsa-miR-1260b, hsa-miR-1264, hsa-miR-127-5p, hsa-miR-1271-3p, hsa-miR-1273h-5p, hsa-miR-1292-3p, hsa-miR-1294, hsa-miR-1307-3p, hsa-miR-1343-3p, hsa-miR-143-3p, hsa-miR-146a-5p, hsa-miR-149-3p, hsa-miR-150-5p,
hsa-miR-15a-5p, hsa-miR-15b-5p, hsa-miR-16-5p, hsa-miR-17-5p, hsa-miR-1827, hsa-miR-186-5p, hsa-miR-195-5p, hsa-miR-196a-5p, hsa-miR-196b-5p, hsa-miR-197-5p, hsa-miR-1976, hsa-miR-20a-5p, hsa-miR-20b-5p, hsa-miR-2116-3p, hsa-miR-218-5p, hsa-miR-23a-5p, hsa-miR-23b-5p, hsa-miR-24-3p, hsa-miR-2467-3p, hsa-miR-26a-1-3p, hsa-miR-26a-2-3p, hsa-miR-26a-5p, hsa-miR-26b-5p, hsa-miR-30a-5p, hsa-miR-30b-3p,
hsa-miR-30c-1-3p, hsa-miR-30c-2-3p, hsa-miR-3116, hsa-miR-3122, hsa-miR-3132, hsa-miR-3133, hsa-miR-3149, hsa-miR-3155a, hsa-miR-3155b, hsa-miR-3161, hsa-miR-320a-3p, hsa-miR-335-5p, hsa-miR-33a-3p, hsa-miR-33a-5p, hsa-miR-33b-5p, hsa-miR-340-3p, hsa-miR-342-5p, hsa-miR-3646, hsa-miR-3663-5p, hsa-miR-3689a-3p, hsa-miR-3689b-3p, hsa-miR-3689c, hsa-miR-3689d, hsa-miR-383-3p, hsa-miR-3913-5p,
hsa-miR-3919, hsa-miR-3929, hsa-miR-424-5p, hsa-miR-4271, hsa-miR-4284, hsa-miR-4327, hsa-miR-4476, hsa-miR-4478, hsa-miR-449c-3p, hsa-miR-450a-1-3p, hsa-miR-4533, hsa-miR-4537, hsa-miR-455-3p, hsa-miR-4633-3p, hsa-miR-4638-5p, hsa-miR-4649-3p, hsa-miR-4651, hsa-miR-4664-5p, hsa-miR-4683, hsa-miR-4684-3p, hsa-miR-4701-5p, hsa-miR-4708-5p, hsa-miR-4710, hsa-miR-4713-5p, hsa-miR-4722-3p,
hsa-miR-4722-5p, hsa-miR-4725-3p, hsa-miR-4728-5p, hsa-miR-4735-5p, hsa-miR-4747-5p, hsa-miR-4756-3p, hsa-miR-4770, hsa-miR-4772-3p, hsa-miR-4775, hsa-miR-4794, hsa-miR-483-3p, hsa-miR-484, hsa-miR-485-5p, hsa-miR-493-3p, hsa-miR-497-5p, hsa-miR-498-5p, hsa-miR-514a-3p, hsa-miR-514b-3p, hsa-miR-5186, hsa-miR-518a-5p, hsa-miR-5196-5p, hsa-miR-519d-3p, hsa-miR-527, hsa-miR-532-3p, hsa-miR-541-5p,
hsa-miR-548ac, hsa-miR-548ae-3p, hsa-miR-548ag, hsa-miR-548ah-3p, hsa-miR-548ai, hsa-miR-548aj-3p, hsa-miR-548am-3p, hsa-miR-548aq-3p, hsa-miR-548aw, hsa-miR-548ba, hsa-miR-548bb-3p, hsa-miR-548d-3p, hsa-miR-548h-3p, hsa-miR-548j-3p, hsa-miR-548x-3p, hsa-miR-548z, hsa-miR-550a-3-5p, hsa-miR-550a-5p, hsa-miR-5571-5p, hsa-miR-561-5p, hsa-miR-5692a, hsa-miR-570-5p, hsa-miR-590-3p, hsa-miR-599, hsa-miR-6072,
hsa-miR-608, hsa-miR-6088, hsa-miR-6131, hsa-miR-6134, hsa-miR-629-3p, hsa-miR-6499-3p, hsa-miR-6500-5p, hsa-miR-6513-5p, hsa-miR-6516-5p, hsa-miR-660-3p, hsa-miR-661, hsa-miR-664a-5p, hsa-miR-665, hsa-miR-6727-3p, hsa-miR-6737-5p, hsa-miR-6741-3p, hsa-miR-6742-3p, hsa-miR-6746-5p, hsa-miR-6747-3p, hsa-miR-6747-5p, hsa-miR-6758-5p, hsa-miR-6765-3p, hsa-miR-6771-5p, hsa-miR-6779-5p, hsa-miR-6780a-5p,
hsa-miR-6780b-5p, hsa-miR-6783-3p, hsa-miR-6783-5p, hsa-miR-6785-5p, hsa-miR-6788-5p, hsa-miR-6791-3p, hsa-miR-6799-5p, hsa-miR-6807-5p, hsa-miR-6808-5p, hsa-miR-6812-5p, hsa-miR-6819-5p, hsa-miR-6827-3p, hsa-miR-6828-5p, hsa-miR-6829-3p, hsa-miR-6830-5p, hsa-miR-6838-5p, hsa-miR-6840-3p, hsa-miR-6851-5p, hsa-miR-6852-5p, hsa-miR-6856-5p, hsa-miR-6861-5p, hsa-miR-6867-3p, hsa-miR-6874-5p, hsa-miR-6876-5p, hsa-miR-6880-5p,
hsa-miR-6883-5p, hsa-miR-6884-5p, hsa-miR-6890-3p, hsa-miR-6890-5p, hsa-miR-6891-3p, hsa-miR-6893-5p, hsa-miR-7106-5p, hsa-miR-7160-5p, hsa-miR-7846-3p, hsa-miR-7854-3p, hsa-miR-7977, hsa-miR-8070, hsa-miR-8080, hsa-miR-8086, hsa-miR-887-5p, hsa-miR-922, hsa-miR-92a-3p, hsa-miR-93-5p, hsa-miR-939-3p, hsa-miR-940, hsa-miR-944, hsa-miR-98-5p
